GO term: positive regulation of cardiac muscle myoblast proliferation
Species: Bos taurus
Database: Gene Ontology annotations
Description: Any process that activates or increases the frequency, rate or extent of cardiac muscle myoblast proliferation.
Identifier: GO:0110024
Parent terms: is a regulation of cardiac muscle myoblast proliferation; is a positive regulation of myoblast proliferation
Regulates: positively regulates cardiac muscle myoblast proliferation
Aspect: biological process
Evidence codes: IEA electronic annotation

Genes annotated directly (3):
- ATF2 (activating transcription factor 2): involved in, IEA
- GATA6 (GATA binding protein 6): involved in, IEA
- MEIS2 (Meis homeobox 2): involved in, IEA
